VZ in inferolateral temporal cortex
Homo sapiens, Harmonizome dataset Allen Brain Atlas Prenatal Human Brain Tissue Gene Expression Profiles

Set type: tissue
Association: gene-tissue associations by differential expression of gene across tissues
Measurement: gene expression by microarray

High expression (1212):
C1QL4 CTLA4 ZNF623 ITGB8 PUS10 HEATR6 ZNF773 CNOT1 AMBN ATP1A1-AS1 CHRAC1 CBR3 H1-1 TFCP2 GCN1 INPP1 TMED4 SH3BP1 LRRC1 TRIP11 SYNE2 SACK1E TUBGCP3 SRSF10 SLC28A1
NNMT NME6 LCTL APPL2 ZNF438 HAUS5 OR2A20P ARNT ATAD2 DGKA IGF2BP2 CDH16 SUV39H2 OR12D3 SOX6 LSM14A INTS14 CNTFR COG2 TRMO SREBF1 NUP133 ZNF543 HMGN2P46 STARD9
PIK3R4 ZNF747 RHOBTB3 CLCA1 ARL6IP6 POU3F4 UFSP2 NEDD4L TRIM21 HELT HROB TBL1Y RHPN2 HNRNPF NR0B2 CTNNA1 MTARC1 NCAPD2 PRKCQ CDO1 CYSLTR2 SGK3 SNRNP200 TMEM131L FAHD2A
PAXIP1 PPM1D CCNK ANHX E2F8 NUP43 PPP6R3 ALG2 CENPF MANEA TRIM24 RAB8B GSX2 KDM3B ZNF300P1 PPWD1 METTL15 GINS1 JAG1 DDX42 DDB1 CTSO HMGN2P15 HERC5 NUP98
NOX4 BEND3 ABCB4 LGALS2 GABPA H2AC19 N4BP2L1 STON2 STBD1 ATOSA LINC01144 ORC2 TIMELESS NUP210 PSCA ZNF80 AGO2 CMTR2 ARHGAP17 TGFB1I1 RBBP7 AFG2A MAPKAPK2 XAB2 BEST3
PNRC1 HADHB MLH1 SFRP1 MUC1 RIOK2 MIS18A CA2 MCMBP RSRP1 UBIAD1 RFT1 PCDHGB4 MAT2A SKIDA1 ELAVL1 TTC21B ZFP62 SGO1 BBS2 BRCA2 FNBP4 COX10 STON1-GTF2A1L NUP153
KCNH7 GPCPD1 THYN1 THBS2 E2F3 GCA VGLL4 CASP6 DOCK7 CRNKL1 RMP64 NAPEPLD DTL NUP107 ANG CWF19L2 TMPRSS9 JAM3 ZNF346 MED12 EGF TRDMT1 ZIK1 TMTC4 MED14
TAOK1 SPDL1 PHIP ZNF731P BUD13 DUSP10 KNL1 PAICS OSMR ASB7 MGC70870 MYO3A CDC45 CENPC CRYAA MCUB GPANK1 RIPOR3 RMI2 SCYL3 RNF149 PPCDC FBXO32 FBXW8 MMUT
H6PD ACP3 HEPACAM2 MTHFD1 PRDM16-DT NFE2L2 AADACL4 MLLT10 WDHD1 DCPS SLC13A3 MOV10 ZWILCH DARS1 MDC1 SMNDC1 RRM1 GINS3 LIN9 SMARCA5 USP28 AFF4 FAM117A GALK1 NOTCH3
ARHGAP19 HMGN2 UHRF2 KATNA1 LOX RAD51 CELSR1 PDGFD SETD5 MORC4 SLC2A8 HSPA2 ZNF22-AS1 ZNF24 DBF4 UBXN2A ORC1 CDCA7 GATAD1 CSTF1 ZHX2 SLC25A37 PGM2 HELZ CA3
PELI2 LYAR COG7 VPS35 ADAM17 ATE1 UMAD1 PARS2 NFATC3 LMNB1 DLL1 CAT SOX2 CTBP2P4 NOTCH1 SEPTIN11 PALLD RNASEH2B CGB2 DHRS4L1 FGF21 CDC73 SLC9B1P1 APPBP2 REXO2
CCDC28A SLC1A5 PYROXD2 SLC25A43 SNX5 ACSM2A UNK MCM4 RPA1 FMR1 OR56A5 CDCA2 NCAPD3 LOC100131785 FAM111A RAB27A FMO1 ESR1 PNRC2 RACGAP1 MAPK1IP1L POGLUT2 DDX27 FANCI LTBP1
RNF185 HIBCH MCM8 MSH6 MOB3B AGO3 RPA4 LIPG TRIOBP ARID3B LOC390705 PARPBP KIAA0586 AMMECR1 ZFX TGIF1 CCNE2 POLD3 DET1 SALL1 PRC1 KCTD9P6 GNPDA2 NMD3 RCL1
NR2E1 SP8 TMPO PCMTD1 TRMT5 NUP205 RPS6KB1 BTG1 HFM1 JMJD6 ZC3HAV1L SRSF6 SP3 BUB1B FASN TOB2 PKNOX1 VNN1 RFXANK GSTO2 H1-2 DNAJA3 ARL13B VEPH1 RNASE4
POLD1 TOPORS FZD8 LINC01560 DENND4C LINC01120 CXorf38 KCNN3 MCM2 CDK12 CPSF3 CEP152 TOX3 CASP8AP2 SASS6 MRC2 GALNS CHD2 RBBP9 NUDT5 PSTPIP2 CD72 AFF1 RBM22 DZIP1L
RNA28S5 SLC9B1 LAMTOR5 MSH2 FADS1 RB1 SEPTIN2 POLA1 TSC22D2 SLC2A10 C3orf38 CELF2 LTBP3 CLGN PLGRKT SERPINA11 PCNA ZNF516 RFC4 TULP3 MCM7 H2AZ2 CCDC127 PSIP1 THOC2
POLI RNF213 FEN1 LTA4H ICE2 CPAP DNAJB6 CHD7 WEE1 MOCOS TICRR ACAD11 GMCL1 GADD45G PARP1 WBP4 DLEU1 APOL4 LRRC58 MRM2 CA13 CFAP418 DELEC1 MCM6 CYLC2
EED CKAP2 DBR1 LIG1 ZNF322 RHBDD1 CCDC141 GINS4 PDCL3 TARDBP NCAPH PLIN2 HJV GLI2 EGFR GLCCI1 DNAI1 PTH2R TMEM216 BRIP1 DCBLD2 ACVR1 ANKRD31 POLA2 CDCA3
SOX9 MXD3 BBX CCDC59 FIP1L1 BRAT1 PRKD1 SENP8 RBAK TACC3 FOXM1 MAT2B MLC1 SP1 STAM2 ANO6 FOLR1 CLCN1 SPC24 ADH5 EVI5 CEP83 GPC4 BIRC2 UBE2NL
TP53I13 DTD1 SUV39H1 LOC100133315 TTR ALYREF TOPBP1 MTARC2 CDCA4 OVCH2 NUP155 ECE1 STAG3 OR6C75 PRKCA TSN DHX40 SMC4 SYT11 CIAO2A TAS2R5 EPHB4 AQR MNAT1 TCEA2
PLEKHG4B ERH TMEM68 CDK5RAP2 ETAA1 RFC5 AFG2B H3C2 PATZ1 RFESD COL9A1 MAP3K14 DCAF16 DMRTA1 ARSL ASAP3 CEP57L1 MCM10 TBL1X MCM3 SEPTIN10 XPO4 HOXC6 H2AX DESI2
DSN1 CLTRN PACSIN3 RANBP1 H4C1 PDP2 GLI3 NUTM2F ASB3 COL4A5 FBXO43 NPHP3 KCNJ2-AS1 IKBIP FAS INHBB SCML1 INVS COL11A1 B4GALT4 CEP83-DT RGR SAXO6 POLE2 MSI2
REXO1L1P LRRC17 TFAP2C LEKR1 PKMYT1 SPAG9 ECRG4 SNX1 PRKAA1 SOAT1 PIR SEMA5B INTU DMXL1 NHSL2 FGFR3 VCPIP1 HACE1 CHD1L RBM39 PECR KNSTRN ZNF484 STAG2 TMPRSS5
EXOSC2 FAN1 RUFY1 LRRC42 KIFC1 SLC9A4 AURKB PRIM2 ATAD5 KIF22 SHMT1 SDHD WNT16 CENPI PPP1R35 FBXO5 ZNF451 BTG2 IGF2BP3 CEP55 FAM199X FBXO48 S1PR3 CEP89 DDX20
CCDC93 MZB1 MAP3K20 ATP4B DUS2 MAGOH GTF2H2B PKN2 SNCAIP EPG5 MSH5 SH3RF1 SUZ12 TYK2 ACSM3 STIL RPA2 H3C3 SCAF11 ARAP3 BMP7 PPAT TPX2 ZNF511 NEDD1
SLC25A35 TCTN3 SAP30L ABCD4 CDC23 C21orf58 LMNB2 CKS1BP6 TUBD1 CUL4A RAD54L TAF1A BCCIP LOC284837 TOE1 SLC15A4 CALHM2 CLK2P1 DARS2 H1-4 MYBL2 TYMS HAUS8 COX7B2 SFXN5
RAD51C CCDC102B SIPA1L1 XRN1 NIT1 PABIR3 CHST14 TOB1 EIF4A3 CCN1 EFCAB14 SDC4 FSTL1 TDP1 ZNF234 TTF2 MAPK1 RAD9A MED17 CA14 U2AF1 RNF130 PTCD3 PRKD2 DEFB104A
CPNE3 ANXA5 FZD2 TIAL1 PSEN1 FKBP14 TTC32 RGPD8 SELENBP1 SERAC1 OR51A7 ZNF407-AS1 ITGA2 DHRS3 KPNB1 MYO10 PIK3CB ZNF664 ANKHD1 SAP30 SACK1D USP27X-DT LRRC10 CLIC4 CNPY4
DHX9 PDCL ZNF768 MPDZ LOC389842 DNAH11 SCARNA17 NOL9 H2AZ1 CEP43 HCFC1 CSTF2 UBR5 DIAPH3 CDC14B KIF27 MIS12 PIM1 VSIG10 NRM H3C11 WASF2 DHFR2 SHCBP1 DDX39A
CENPN HNRNPK LOC100132356 DHX15 NVL CTAGE15 CDC20 PBXIP1 PCNP GMNN H1-10 RTKN2 KCNRG ZKSCAN2 PALS1 CDC6 CDH23 JUN C2orf68 HAT1 POLDIP3 POFUT3 MYBL1 MGARP PDCD7
OR51F1 MAP2K6 RFC1 KIF14 ALDH9A1 H3P6 SNAPC1 TGDS MKRN2 SOCS4 DHRS4 H4C13 ITFG2 ASPRV1 CCDC14 H3C13 CKB DDX60 GEMIN4 SMG8 NUSAP1 PDE9A TAP1 NOSTRIN PI4K2B
MTA3 RPEL1 C1orf226 SMC2 ZNF322P1 CTDSP2 IMPA2 PTK7 TSPAN6 KIF4A ARAP2 SPAG5 WSB1 HMGCL AXL RADX S1PR1 LOC646903 FANCG HILPDA CENPU PHACTR4 HSPA1B CALCOCO2 DIAPH2
PCGF5 GPN1 ECHDC2 CABP2 FAM120C DNA2 ABCC5 CKS1B BORA CREB5 ASF1B ADGRV1 H2AC16 FCRL3 WDR35 TIPIN RPE STK39 NBR1 LAS1L MTTP MAVS XPNPEP3 PIF1 PRDM16
IGSF11 ATP6AP1L SSR4P1 TROAP TP53BP2 ARHGEF40 DHX8 SF1 RPAP1 HKDC1 ABTB2 GPBP1L1 DMPK RBM12 VEGFA CT47B1 NDE1 TMEM67 VIM PRELID2 EZH2 DPP9 CKAP2L RPS27L ZFYVE16
PARP4 NRARP KIF23 ECI2 KIF2C CEACAM22P RFX2 NELFE TTC27 FMO2 PLK4 ERBB2 PLXNB2 DIP2B CLNS1A HBP1 HERC6 H3C8 SBNO2 WWC3 SPRR4 FANCD2 MRPL16 MMS22L SHROOM3
HES1 DNMBP FLNA RPP30 PTTG3P PTTG1IP LARP4 CCDC15 PRPF40A FRS2 EXO1 PTBP1 CNNM3 FAXDC2 GEN1 CDC7 PRAP1 ADGRA3 TNFRSF25 ITK LOC401777 APOBEC3B CCNJL H1-3 RCOR3
NAA50 ZNF474 STK3 PEA15 C5 CARNMT1 NUDT7 SLC33A1 CCDC8 NDC80 IFT70B MIMS2 GATA5 SLC43A3 TLR3 ANKHD1-EIF4EBP3 KCNJ13 PABIR2 FAIM CNTRL SRSF11 WDR5 CDKN2B TSPAN31 DRC10
TOP2A TMEM60 OR9G9 KNTC1 IGFLR1 AURKA KIF20A HOOK3 SCRN2 OSER1 TMBIM6 CT62 ANXA2P1 ACVR2B C6orf120 DDIAS ADAM15 L3HYPDH RPA3 TCF3 NPEPL1 APOA5 DKC1 SPC25 NUDCD2
SPEN-AS1 CTNNAL1 C18orf54 PLD2 MED13 JPT2 INTS2 CPXM1 MICA SCRN1 SOX3 P3H2 REPS1 EVA1C UBE2CP4 GTSE1 PLPP5 NUAK2 TENT5C TNK1 TYW1 PLAT KDM3A TTK CARMIL1
BMP2K CPT1A LOC729088 RPS7 SPTSSA ATPAF1 IL2RG TMEM223 H4C4 PPP2R3B TK1 MIR924HG ZSCAN31 SMARCAL1 TRIP12 TOR1AIP1 KCTD9 IQGAP2 SKA1 ZNF559 GPR18 IRAK3 PLK1 TXNRD3 LARP7
LPAR4 IFT38 RP2 FUT8 NAT10 H2AC13 C19orf18 PEX11G INTS8 ZNF621 TMEM245 ARRDC3 ANGPTL1 RRP8 GSTK1 ITLN1 CHEK1 FAHD2B TBC1D1 EEF1AKMT2 ZSCAN10 PTTG1 TMEM123 LRRC57 GAS1
TNFRSF19 VANGL1 YME1L1 TCAIM LOC256374 KIFBP CMKLR2 PHYHD1 HEMK2 CROT H3-3A HNRNPD GYPC SUPT20H BARD1 PLOD3 PLAGL2 PBX2 CPSF4L NINL SHQ1 MEGF10 PCOTH MIDN INPPL1
MASTL SLC16A9 FIRRM ZNF767P OIP5 HEATR5A BKGD CENPH GINS2 SFRP2 CCDC134 ZCCHC4 IQGAP1 WDR19 ANKFN1 SNAPIN CTH GFI1B MRE11 ATPAF2 CNTLN H1-5 CD2AP CKS2 ABT1
TRIP6 CARD8 GATM TTC23 ASPM CORO1C DEPDC1B DECR1 ELF1 MAGT1 LRRCC1 LOC100270746 N4BP1 IFIH1 CST7 YAP1 DCLRE1A QPRT ACOX1 E2F5 FOS GUCY1B2 RNF17 H2BC11 SREK1IP1
C1orf94 CHTF8 ERCC6L DELE1 LCMT2 GLIPR2 CYBRD1 ZNF367 WDR90 CEP76 SPICE1 CWC25 HAUS3 FDX1 PIK3R2 LINC02145 VPS54 EVC2 PAX6 TEX12 H1-0 RECQL4 SLC60A2 UFL1 SRSF7
PGGT1B EGLN3 PSMB2 PAIP2 TRIM59 RCN1 UBE2C TRIP13 SIN3A CES1 SH3YL1 DLGAP1-AS2 BRCA1 GTPBP6 NIPSNAP2 NAALADL1 NEK7 STK17B AQP5 LACTB2 MRPL9 TMEM209 ZAR1 ZNF682 TTLL4
PCDHB5 PDK3 SRRM1 ZCCHC9 CD164 ZNF93 IFI27L2 NUDT21 NEK9 BAG4 KRT7 DCP1A CNMD PPARA CDC25C HMGN3 DNAJC13 FEZF1 LRR1 PLIN3 MICU2 WBP1L MTAP FBXL7 TBC1D5
UNC13B C19orf44 HAPSTR1 TAB1 CHEK2P2 HMGN1 LDHB ZNF670 MARVELD1 BCL2L14 CCNB1 HTRA4 ZBED8 BNIP2 CLNK GPC1 FUBP1 SVIL LRIG3 NOC3L PLIN5 ESPL1 GCNT4 GOLIM4 FIGNL1
HJURP PBK RHPN1-AS1 MPST ACAP2 VEZF1 SNORD22 POLQ SMC3 CHAF1B MAD2L1 OAS3

Low expression (395):
OTULINL, RIIAD1, F12, SV2B, C2orf80, SYNJ2, SGK1, FOXD4L3, CDIPTOSP, KGD4, NME2, TACR2, RTN4RL1, RASL10B, MMD, LRFN2, TNFRSF21, SLC8A3, CHRNA4, COX5A, EHBP1L1, KLF4, JAZF1, BICDL1, GRIN3A,
PPP1R16B, DISP2, GOLGA7B, PDIA2, CD83, NKAPL, RGS7, NME2P1, RGS11, AKAP14, KCNJ6, EXTL1, STK32C, CARMIL2, DUSP2, RETREG2, ANKRD42, GTF2H5, NBEAL2, DEF8, ARHGAP20, TMEM130, CFAP68, ARPP21, GRIA2,
STX3, FOXH1, LYSMD2, HMGCLL1, PDGFRA, SLC12A5, IQSEC2, GPR37, SLC38A1, ATP6V1G2, PRAF2, TRIM71, XKR4, CTXN1, ST6GALNAC6, DNM3, PDZD2, BCL2L2, SELENOW, FAM43B, PLPP4, PPFIA3, OPRK1, KIF17, REEP1,
BBLN, SNAI3-AS1, C19orf73, AFAP1L2, IDS, NELL2, NSMF, MICOS13, CALY, NDUFB1, HOMER2, LOC100131471, KCNJ16, ATP5F1EP2, TMEM126A, DDN, STX1A, UQCRHL, SNHG14, UNC5A, SNCB, SERGEF, DSCAM, FMN2, CRLF1,
PRORSD1P, SULF2, PPM1J, WNT4, TRIM67, EMC10, SPINT2, ELFN2, DOCK10, PYDC1, SP5, KLHL32, SYT3, NME1, HECTD1, BFSP1, DUSP7, MAP1LC3A, SPATA2, TMEM160, FA2H, ATP6V0B, FRRS1L, PRSS12, MCRIP2,
MRPS21, UNC13A, SMAD7, ST6GAL1, RGS9BP, TM9SF2, TNIK, PEDS1-UBE2V1, CRPPA, PGM2L1, RUNDC3A, TRPM4, KRT28, RELN, LY6E, LOC100287869, ICAM5, RALYL, HOOK1, SH3BP5, USB1, VSTM2L, CAMKV, CLTB, LHFPL5,
PTPRE, HTR5A, ENTPD7, SLC66A2, ITPK1, SCAMP5, SLC67A1, C2CD2L, TBC1D29P, GPR162, LIN7A, SYN2, GABRB3, PDXDC2P, CRTAC1, SEMA6D, CSRNP3, MTCH2, CRYBB3, AOC3, SAMHD1, NEURL1, SMIM10L2A, ERC2, NECAB2,
CROCCP2, NMRK1, MAFG, LOC644189, IL10RA, EDIL3, SCD5, CMTM4, HMGA1, TTL, CCDC85B, PPM1M, RFPL1S, MRPS25, GUK1, NDUFAF5, RAC3, ST6GAL2, NCS1, SLC29A1, SYT4, RBFOX1, PPP2R2B, BSN, RELL2,
CARMN, ECE2, XPNPEP1, CAMK2B, FTMT, MARCHF11, OPCML, SPDYE2, NHLRC1, CCN3, SPRYD3, MARCHF2, GRK4, TMEM208, FAM151B, RAB26, PHACTR3, NPW, CDC42EP2, UQCRC2, GPR85, SH3GL3, TRMT6, CHRM3, TP73,
VTI1B, CLCN4, GPR155, DOK6, GTF3A, COL20A1, DEAF1, TMSB10, KCND2, SEMA6B, MMP17, KLHL18, KCNMB4, PREP, GRIK2, FAM24B, LRRC7, DNLZ, SNHG32, MTMR2, CNIH2, NANOS3, PRR7, SPIN2B, MYL3,
TPD52, LOC389607, MX2, GNAZ, ADCY1, GDF10, HTR1B, NETO1, TRAPPC3, RAMP3, DACT3, NMNAT2, MGAT3, PHYHIP, RPS4Y2, JAK3, KCNMA1, PRSS2, GPBAR1, PRAMEF12, SCG3, NEFL, CSDE1, AGPS, PCDHA3,
HTR7P1, ABCB9, MAP6, MCUR1, ST3GAL2, CHST8, R3HDM1, ASAH1, RAB39B, SLC22A16, RPSAP52, CGREF1, PCDHA5, VSIR, ANK3, NYX, LAMB1, PSD2, RABEP1, FKBP1B, PCDHA1, UBE2D4, TBC1D7, TMEM63C, RALGPS1,
DCAF4, LMTK1, C5orf46, SMAP1, CPE, FAM241B, HCRTR1, PDXP, TMEM232, EPB41L1, TSPAN17, ADCY5, GJC2, ZMYND15, LMTK3, SERPINB9, GTPBP3, MYBBP1A, ATP6V0E2, SPACA9, CAMSAP3, PLPPR2, CACNG8, SMIM29, LINGO1,
SLC10A5, CDS1, HCN4, HOMER1, RXFP3, GABBR2, MAPT, KLHL41, EPHA10, TBX5, FAXC, PRLR, TMEM150B, DEMA1, LINC01278, SRRM3, CDK5, NRSN1, ARFGEF3, EEF1A2, DLG3, KCNK1, KRTAP5-8, PCLO, UFC1,
EPN2, KRT19, TMEM183A, DNAJB11, GAL3ST3, MYL6B, OLFM3, MADD, MIEN1, PRKCZ, ATOX1, KLHL36, PPP1R1A, LIN7B, TRNP1, FAM174B, PRRT4, SGSM1, LUZP2, LACC1, SSBP4, SYT1, STMN2, SLC8A2, SACK1H,
PPP1R14C, BLOC1S2, LETR1, PAQR9, ATP9A, CALM1, GPRIN1, LONRF2, RAI2, C1QTNF4, PIAS2, TP53INP2, GPR158, GLRB, PEX39, DCLK1, ZFR2, CATSPERZ, CALB1, RIMBP2
